Organism: Mus musculus
Source: Mouse Genome Informatics, Mammalian Phenotype annotations of single-gene genotypes

Genes whose perturbation gives this phenotype (2):
- Slc38a4 (solute carrier family 38, member 4): Slc38a4<em#Smtb>/Slc38a4<+> PMID:31570606; Slc38a4<em#Smtb>/Slc38a4<em#Smtb> PMID:31570606
- Slc43a2 (solute carrier family 43, member 2): Slc43a2<Gt(258C1)Cmhd>/Slc43a2<Gt(258C1)Cmhd> PMID:25480797

Phenotype: decreased circulating histidine level
the amount of the amino acid histidine in the blood is less than expected
Identifier: MP:0011653
Synonyms: reduced circulating histidine level
Parent terms: is a abnormal circulating histidine level; is a decreased circulating amino acid level
